Disease: otospondylomegaepiphyseal dysplasia, autosomal recessive
Species: Rattus norvegicus
Database: Rat Genome Database disease ontology annotations
Description: An osteochondrodysplasia that results from mutations autosomal recessive inheritance of mutations in the COL11A2 gene which results in enlargement of the located in epiphysis in located in hand and located in foot, distinct facial features, platyspondyly and hearing loss.
Identifier: DOID:0080026
Synonyms: chondrodystrophy with sensorineural deafness; Insley-Astley syndrome; mega-epiphyseal dwarfism; megaepiphyseal dwarfism; Nance Insley syndrome; Nance-Sweeney chondrodysplasia
Parent terms: is a autosomal recessive disease; is a sensorineural hearing loss; is a osteochondrodysplasia; is a Dwarfism
Evidence codes: ISO sequence orthology; ISS sequence or structural similarity

Genes annotated directly (2):
- Col11a2 (collagen type XI alpha 2 chain): ISO from OMIM; ISO from ClinVar PMID:10677296; ISO from CTD PMID:16637051; 2 more
- Col2a1 (collagen type II alpha 1 chain): ISO from CTD PMID:16189708; ISO from ClinVar PMID:25741868
